Disease: Anorexia
Species: Homo sapiens
Database: DisGeNET, curated associations
UMLS: C0003123
Class: Disease or Syndrome

Associated genes (18):
- NPY (neuropeptide Y): score 0.57; CTD; 3 papers
- CRH (corticotropin releasing hormone): score 0.56; CTD; 1 papers
- CRHR2 (corticotropin releasing hormone receptor 2): score 0.54; CTD; 1 papers
- IL1B (interleukin 1 beta): score 0.53; CTD; 1 papers
- IL1RN (interleukin 1 receptor antagonist): score 0.50; CTD; 1 papers
- TNF (tumor necrosis factor): score 0.39; CTD; 1 papers
- GCG (glucagon): score 0.38; CTD; 1 papers
- CCK (cholecystokinin): score 0.36; CTD; 2 papers
- PYY (peptide YY): score 0.34; CTD; 2 papers
- GIP (gastric inhibitory polypeptide): score 0.33; CTD; 3 papers
- TAC1 (tachykinin precursor 1): score 0.33; CTD; 1 papers
- CRHR1 (corticotropin releasing hormone receptor 1): score 0.30; CTD; 1 papers
- HTR4 (5-hydroxytryptamine receptor 4): score 0.30; CTD; 1 papers
- IFNA2 (interferon alpha 2): score 0.30; CTD; 1 papers
- IL2 (interleukin 2): score 0.30; CTD; 1 papers
- TNFRSF1A (TNF receptor superfamily member 1A): score 0.30; CTD; 1 papers
- TNFRSF10A (TNF receptor superfamily member 10a): score 0.30; CTD; 1 papers
- UCN2 (urocortin 2): score 0.30; CTD; 1 papers
